Organism: Mus musculus
Source: MSigDB 2026.2.Mm, Mammalian Phenotype Ontology

Members (1626):
1700034E13Rik, 1700069L16Rik, 2010003K11Rik, 2610008E11Rik, 2700097O09Rik, 4930524B15Rik, 4933434E20Rik, a, AA467197, Aass, Abca1, Abca5, Abcb10, Abcb11, Abcb4, Abcc12, Abcc2, Abcd3, Abcg1, Abcg2, Abcg5, Abcg8, Abhd15, Abhd17c, Abhd5,
Abhd6, Abl1, Abtb2, Acacb, Acad8, Acadl, Acadm, Acads, Acadvl, Acan, Acbd5, Acot11, Acot12, Acot13, Acox1, Acox2, Acoxl, Acsl5, Acsm3, Acta1, Actn4, Acvr2b, Acvrl1, Ada, Adam29,
Adamts3, Adamts7, Adar, Adck2, Adcy3, Adcy9, Adcyap1, Add2, Adgrl4, Adh6a, Adig, Adipoq, Adipor1, Adipor2, Adk, Adm, Adm2, Adnp2, Adra1b, Adrb2, Aebp1, Afdn, Afp, Aga, Agl,
Agpat2, Agpat5, Agrp, Agt, Ahr, Aida, Aif1l, Aim2, Aip, Aire, Ak6, Akap12, Akap13, Akr1a1, Akr1b7, Akt1, Akt2, Alad, Aldh1a1, Aldh1l2, Aldh2, Aldob, Alkbh1, Alkbh7, Alms1,
Amacr, Amfr, Angptl3, Ank1, Ank2, Anks6, Apc, Apex1, Apoa1, Apob, Apoc1, Apoe, Apof, Arb2a, Arf6, Arg1, Arhgap1, Arhgap31, Arhgef2, Arid3a, Arid4a, Arih2, Arl3, Arnt2, Arrdc3,
Arsg, Arsk, Arv1, As3mt, Asah1, Asgr1, Asic3, Asl, Aspscr1, Ass1, Asxl1, Atf4, Atf6, Atg5, Atl3, Atox1, Atp10a, Atp11a, Atp5f1b, Atp5if1, Atp6ap2, Atp7a, Atp7b, Atp8a2, Atp8b1,
Atr, Atxn2, Auts2, Azin1, B9d1, B9d2, Babam1, Bag1, Bag3, Barx1, Baz2b, Bbs2, Bbs4, Bcar1, Bccip, Bckdhb, Bckdk, Bcl2l12, Bcl2l15, Bcl6, Bco1, Bco2, Bcr, Bcs1l, Bhlha15,
Bhmt, Bicc1, Bin3, Birc6, Bloc1s2, Bloc1s4, Blvra, Bmal1, Bmp4, Bmp5, Bmpr1b, Bpnt1, Brat1, Brd1, Brd2, Brd4, Brip1, Bscl2, Bsg, Bst2, Btbd18, Btbd2, Bub1, Bub1b, C1qtnf1,
C1qtnf12, C1qtnf2, C1qtnf5, C1qtnf7, C1qtnf9, C2cd5, C3, C3ar1, C4b, C5ar2, C9orf72, Cacna1c, Cacna1i, Cacna2d2, Camk1d, Camsap3, Cand1, Capza2, Casp8, Casz1, Cav1, Cav3, Cavin3, Cbfb, Cbl,
Cblif, Cbs, Cbx6, Ccar2, Ccbe1, Ccdc124, Ccdc134, Ccdc154, Ccdc198, Ccdc25, Ccdc3, Ccdc39, Ccdc92, Cckar, Cckbr, Ccl2, Ccl28, Ccn3, Ccndbp1, Ccng1, Ccny, Ccr1, Ccr2, Ccr5, Ccs,
Cd1d1, Cd36, Cd38, Cd44, Cdh11, Cdh5, Cdk10, Cdk12, Cdk13, Cdk2, Cdk5rap3, Cdkal1, Cdkn1a, Cdkn1b, Cebpa, Cebpb, Celf4, Cers1, Ces1d, Ces1g, Ces2a, Cfap45, Cfap53, Cfc1, Cftr,
Chchd2, Chd2, Chka, Chmp2b, Chordc1, Chrm2, Chrm3, Chrm4, Chst14, Chst2, Chsy1, Chuk, Ciapin1, Cidec, Ciroz, Clasp1, Clca2, Clcn3, Clcnkb, Cldn12, Clec4g, Clic5, Cln3, Cln8, Clock,
Clrn1, Clspn, Cluh, Cmip, Cndp2, Cnnm2, Cnot3, Cnot6l, Cnot7, Cnpy2, Cog6, Col10a1, Col1a1, Col27a1, Col2a1, Col3a1, Colgalt1, Coq8a, Coq9, Coro1c, Cox14, Cox5b, Cox6a1, Cp, Cpe,
Cpt1c, Crbn, Creb3, Crebbp, Creld2, Crem, Crim1, Crkl, Crlf2, Crp, Crtc2, Crtc3, Csf1, Csnk1a1, Cspg4, Ctbs, Cth, Cthrc1, Ctnnb1, Ctsa, Ctsg, Ctsl, Cuta, Cwc22, Cxadr,
Cxcl12, Cxcl14, Cxcr2, Cybrd1, Cygb, Cyp11a1, Cyp11b1, Cyp19a1, Cyp1a1, Cyp1a2, Cyp27a1, Cyp2a12, Cyp2b10, Cyp2c70, Cyp2e1, Cyp4f14, Cyp4v3, Cyp7a1, Cyp8b1, Cyrib, Cys1, Cysltr2, Cyth3, D930028M14Rik, Dagla,
Dancr, Daw1, Dbi, Dbn1, Dcaf11, Dcaf8, Ddit3, Ddrgk1, Ddx6, Decr1, Dedd, Degs1, Dennd1a, Dennd5b, Dgat1, Dgat2, Dguok, Dhcr7, Dhfr, Dhtkd1, Dicer1, Disp3, Dlk1, Dmd, Dnaaf11,
Dnaaf3, Dnah11, Dnah5, Dnajb9, Dnajc15, Dnajc7, Dnase1l3, Dnm1l, Dnmbp, Dnmt3b, Dph1, Dram1, Drd2, Drgx, Dsel, Dtx1, Duox2, Dusp1, Dusp22, Dync1li1, Dyrk1a, Dzip1l, E2f2, Ebf1, Ebf2,
Ecsit, Efemp1, Efs, Egfr, Egr1, Ehbp1l1, Eif2ak3, Eif2ak4, Eif3e, Eif3m, Eif4b, Eif6, Eloa, Elovl5, Elovl6, Emb, Enho, Enkur, Enpp1, Enpp6, Entpd1, Entpd5, Entr1, Epas1, Epb41,
Epha3, Epha6, Epm2a, Epm2aip1, Epo, Epor, Erap1, Ercc1, Ercc4, Ercc5, Erfe, Erlin1, Ern1, Esr2, Esrp2, Etv6, Evc2, Exoc3l2, Extl3, F2r, F2rl1, F5, Fabp1, Fabp2, Fabp3,
Fabp5, Fabp6, Fads2, Fads3, Fah, Faim, Fam167a, Fam20b, Fam219a, Fan1, Fas, Fasl, Fbn2, Fbrsl1, Fbxl3, Fbxl4, Fbxl5, Fbxo38, Fcgr2b, Fdx1, Fdx2, Fdxr, Fech, Fen1, Fes,
Ffar1, Ffar3, Ffar4, Fga, Fgd5, Fgf13, Fgf20, Fgf21, Fgfr2, Fgl1, Fhip2b, Fkbp1a, Flcn, Fli1, Flna, Flt4, Fmo5, Fndc5, Fnip1, Foxa2, Foxf1, Foxm1, Foxn1, Foxo1, Foxo6,
Foxp3, Frem1, Fstl3, Ftl1, Fubp1, Fut8, Fuz, G0s2, G6pc1, Gaa, Gab1, Gabrg1, Gal3st1, Galc, Galnt3, Galt, Gapvd1, Garem1, Gas2l2, Gata1, Gata3, Gata6, Gatm, Gba1, Gba2,
Gbe1, Gcgr, Gch1, Gck, Gckr, Gclc, Gfer, Gfi1b, Gfm1, Gh, Ghitm, Ghr, Ghrh, Gimap5, Gip, Gjb1, Gjb3, Gjb4, Gk, Gla, Glb1, Glmp, Glrx2, Gls2, Gm10851,
Gm16364, Gm22317, Gm26330, Gm3867, Gm49984, Gna11, Gna15, Gnmt, Golga2, Golm1, Gp2, Gpam, Gpat3, Gpatch8, Gpbar1, Gpc1, Gpd1, Gper1, Gpi1, Gpr101, Gpr107, Gpr12, Gpr132, Gpr45, Gpr61,
Gpr83, Gprc5b, Gprc6a, Gpx7, Gramd1c, Gramd2a, Grb10, Grb14, Greb1l, Grik5, Grn, Gsk3a, Gsk3b, Gstz1, Gt(ROSA)26Sor, Gtf2ird1, Gucy1b1, Gucy2c, Gys1, Gys2, H13, H6pd, Habp2, Hacd2, Hacd3,
Hacl1, Hadha, Hadhb, Hamp, Hc, Hcfc2, Hddc3, Hectd3, Helz2, Hemgn, Hes1, Hexa, Hexb, Hey2, Hfe, Hgf, Hgsnat, Hhex, Hid1, Hif1an, Hikeshi, Hint2, Hjv, Hk1, Hkdc1,
Hlx, Hmbs, Hmgb1, Hmgcl, Hmgcr, Hmgcs2, Hmox1, Hnf1a, Hnf4a, Hoga1, Hoxa4, Hoxc13, Hpcal1, Hprt1, Hr, Hrh1, Hs3st3b1, Hsd11b1, Hsd17b13, Hsd3b7, Hspa12a, Hspg2, Hyal1, Hyal2, Iars1,
Icmt, Id3, Ids, Idua, Ifih1, Ifitm1, Ifnar1, Ifng, Ifngr1, Ift88, Igf1r, Igf2, Igf2bp1, Igf2bp2, Igf2r, Igfbp1, Igfbp2, Igfbp3, Iglon5, Iigp1c, Ikbkb, Ikbkg, Ikzf1, Il10, Il12rb2,
Il17a, Il17ra, Il18bp, Il1r1, Il2, Il22, Il27ra, Il2rb, Il4ra, Il5, Il6, Il6ra, Il6st, Il9, Il9r, Ilrun, Ing5, Inha, Ins2, Insr, Invs, Iqgap2, Irag1, Ireb2, Irf2bp2,
Irf8, Irx3, Irx6, Itch, Itgb3, Itprid2, Jag1, Jak1, Jak2, Jarid2, Jchain, Jun, Jund, Jup, Kat6a, Kat8, Katnb1, Kbtbd2, Kcnh8, Kcnn4, Kcnq1ot1, Kdm1a, Kdm3a, Khk, Kif12,
Kif9, Kifbp, Kiss1r, Kit, Kitl, Kl, Klb, Klf1, Klf15, Klf2, Klf3, Klf6, Klk11, Klrb1, Klrc1, Kmo, Kmt2a, Kmt2b, Kras, Krt18, Krt72, Krt8, Lactb2, Lama4, Larp1,
Lat, Lbp, Lcn2, Ldha, Ldlr, Leap2, Lect2, Lefty1, Lefty2, Lep, Lepr, Leprot, Letm1, Letmd1, Lexis1, Lgals3, Lgmn, Lgr4, Lhcgr, Lhx2, Lif, Lifr, Lig1, Lig4, Lingo2,
Lipa, Lipe, Lipi, Lmf1, Lmna, Lncenc1, Loricrin, Loxl2, Lpcat3, Lpin1, Lpin2, Lpin3, Lpl, Lpo, Lpp, Lrp1, Lrp5, Lrp6, Lrrc17, Lrrc8c, Lrrtm2, Lsr, Lta, Ltb, Ltbp1,
Ltf, Luc7l, Lyn, Lyplal1, Lyz2, Lztfl1, Macroh2a1, Macroh2a2, Mad2l1bp, Maf, Maf1, Malrd1, Maml1, Man2a1, Man2b1, Man2c1, Manba, Map2k4, Map3k14, Mapk14, Mapk6, Mapk8ip1, Mapk9, Mark2, Mark3,
Marveld2, Mat1a, Mbd5, Mbtd1, Mc4r, Mcm3, Mdk, Mdm2, Mecom, Mecp2, Med1, Med16, Mefv, Meg3, Megf8, Meis1, Meis2, Meis3, Men1, Met, Metrnl, Mettl23, Mettl6, Mfsd1, Mfsd2a,
Mfsd8, Mgat3, Mgat4a, Mgll, Mir122, Mir149, Mir378a, Mitf, Mks1, Mllt10, Mllt6, Mlxipl, Mme, Mmp21, Mmut, Moap1, Mocos, Mogat2, Morc2a, Morf4l1, Morrbid, Mpv17, Mpzl3, Mrap, Mrap2,
Mrgprb2, Mrps12, Mrps34, Mrs2, Mrtfb, Ms4a7, Msi2, Msmp, Msrb1, Mss51, Mst1, Mst1r, Mstn, Msx1, mt-Nd6, mt-Tl1, Mta1, Mta2, Mtap, Mtarc1, Mtf1, Mtfmt, Mthfd2, Mthfr, Mtmr9,
Mtss1, Mttp, Mtx1, Muc1, Muc5b, Mug1, Mvk, Myb, Mybphl, Mycn, Myh10, Myo10, Myo18a, Naa10, Nab2, Nadk2, Naglu, Nat1, Ncf1, Nckap1l, Ncoa3, Ncoa5, Ncoa6, Ncor1, Ncor2,
Ndfip1, Ndfip2, Ndufa1, Negr1, Neil1, Neu1, Neu2, Neurl3, Neurl4, Nf1, Nfe2l1, Nfe2l2, Nfic, Nfkb1, Nfkb2, Ngfr, Nhlrc1, Ninj2, Nipal2, Nlrp1a, Nlrp3, Nme1, Nme2, Nmu, Noct,
Nodal, Nono, Nos1, Nos2, Nos3, Notch2, Notch3, Npbwr1, Npc1, Npc1l1, Npc2, Npm1, Nprl2, Nprl3, Npy5r, Npy6r, Nr0b2, Nr1d1, Nr1h3, Nr1h4, Nr1i2, Nr2c2, Nr3c1, Nras, Nrbf2,
Nrsn2, Nsun2, Nt5c2, Nthl1, Ntmt1, Ntrk2, Nucb1, Nucks1, Nup210, Nup42, Nwd1, Nxn, Nynrin, Oca2, Ociad1, Odad3, Ola1, Oma1, Onecut1, Onecut2, Opa3, Oprl1, Or10p1, Or12d17, Or1e1c,
Or4m1, Or9g4, Orm2, Osmr, Otc, Otud3, P2ry13, Padi4, Pafah2, Pank1, Pank4, Pappa2, Parp2, Pask, Pax6, Pbrm1, Pbx1, Pcca, Pck1, Pclo, Pcsk5, Pcsk9, Pctp, Pdcd1, Pdcd7,
Pde3b, Pde5a, Pdgfb, Pdgfc, Pdik1l, Pdk2, Pdk4, Pdlim7, Pdss1, Pdss2, Pdx1, Pdzk1, Pebp1, Pecam1, Pemt, Pex1, Pex11a, Pex11b, Pex13, Pex2, Pex5, Pex7, Pfkm, Pgrmc1, Phip,
Phkb, Phkg1, Phyh, Picalm, Pierce1, Pigg, Pign, Pigq, Pik3c2a, Pik3c2b, Pik3c2g, Pik3cb, Pik3r1, Pilra, Pink1, Pip4k2c, Pisd, Pitpna, Pitx2, Pitx3, Pja1, Pkd1, Pkd2, Pkdcc, Pkhd1,
Pklr, Pkmyt1, Pknox1, Pla1a, Pla2g12b, Pla2g15, Pla2g1b, Plaat1, Plaat3, Plau, Plaur, Plcb1, Plcb4, Plekhn1, Plg, Plin1, Plin2, Plin4, Plin5, Plxna4, Pmm2, Pnlip, Pnpla2, Pnpla3, Pnpla7,
Pnpla8, Pnrc2, Pof1b, Pogz, Polb, Pole2, Polg, Polr1b, Pon3, Por, Pou2af2, Pou2f1, Pou3f2, Ppa1, Ppara, Ppard, Pparg, Ppargc1a, Ppargc1b, Ppia, Ppme1, Ppp1r15b, Ppp1r3c, Ppp1r3g, Ppp2r5a,
Ppp4r3b, Ppt1, Ppt2, Pptc7, Prdx1, Prdx5, Prdx6, Prep, Prex1, Prf1, Prkab1, Prkab2, Prkag1, Prkag2, Prkar2b, Prkcd, Prkdc, Prl, Prlh, Prmt7, Proc, Prop1, Pros1, Prox1, Prrc2b,
Psap, Psme4, Psph, Pstpip1, Pstpip2, Ptcd1, Ptcd2, Ptger4, Ptgs2, Pth1r, Pthlh, Ptk2, Ptn, Ptpn11, Ptpn12, Ptprc, Pxmp2, Pygl, Pzp, Rab39b, Rac2, Rad17, Rad18, Raf1, Rala,
Ralgapa1, Ramp2, Rap1gds1, Rapgef2, Rasgrp1, Rassf1, Rassf2, Rb1, Rb1cc1, Rbbp4, Rbck1, Rbl1, Rbm10, Rbm22, Rbm3, Rbm7, Rbp1, Rc3h1, Rcan2, Rdh1, Rdh10, Rdx, Reg2, Reg3b, Rel,
Rela, Relb, Retn, Retnlb, Rexo1, Rfx5, Rgl1, Rgn, Rgs9, Rhbdd1, Rhbdd3, Rhbdf2, Rigi, Rnaseh2b, Rnd2, Rnf139, Rnf208, Rnf5, Rpe, Rpgrip1l, Rpl12, Rpl26, Rpl5, Rplp1, Rps27l,
Rps6, Rragc, Rrm2b, Rtn4rl1, Rtp4, Rttn, Rundc1, Runx1, Runx2, Rxfp2, Rxra, S100a16, Saa3, Safb, Samd1, Samd4, Sar1b, Sart1, Sat1, Sav1, Sbf1, Sc5d, Scara5, Scarb1, Scd1,
Scd2, Scg5, Scmh1, Scn5a, Scnn1a, Sco2, Scp2, Sec24a, Sec24d, Sec61a1, Sel1l, Selenbp1, Selenof, Selenop, Selenov, Selp, Sema6c, Senp1, Serac1, Serpina12, Serpinc1, Serpine1, Sertad2, Sesn2, Setd5,
Sfmbt2, Sfn, Sgms1, Sgms2, Sgsh, Sh3bp2, Sh3pxd2a, Shank1, Sharpin, Shh, Shisal1, Shld1, Shmt1, Shroom3, Siah1a, Sidt1, Sidt2, Sik3, Sike1, Sin3b, Sinhcaf, Sirpa, Sirt3, Sirt7, Sis,
Skp2, Slc10a1, Slc10a2, Slc11a2, Slc13a1, Slc13a5, Slc15a5, Slc16a13, Slc16a2, Slc19a1, Slc19a3, Slc20a1, Slc20a2, Slc22a1, Slc22a18, Slc22a5, Slc25a13, Slc25a17, Slc25a20, Slc25a23, Slc25a24, Slc25a28, Slc25a47, Slc26a1, Slc27a5,
Slc29a3, Slc2a4, Slc30a10, Slc31a1, Slc37a1, Slc37a4, Slc38a10, Slc39a14, Slc39a2, Slc39a5, Slc40a1, Slc43a2, Slc47a1, Slc48a1, Slc5a10, Slc5a7, Slc7a7, Slc9b1, Slco1a1, Slco1a4, Slco1b2, Slit3, Sln, Slu7, Smad2,
Smap1, Smarca4, Smg1, Smg9, Smpd1, Snap25, Snhg14, Snord50a, Snord50b, Snx27, Soat1, Soat2, Socs1, Socs2, Socs3, Sod1, Sod2, Sowaha, Sox17, Sox21, Sox4, Sox7, Sp3, Spen, Spi1,
Spin4, Spp1, Spred2, Spta1, Sptb, Sptbn1, Sqstm1, Sra1, Srebf1, Srebf2, Srrm1, Srsf10, Ssr1, Ssr2, St14, Stab2, Stard10, Stard3, Stard4, Stat1, Stat5b, Steap3, Steap4, Sting1, Stk11,
Stx2, Sucla2, Sufu, Sugct, Sugp1, Sult1a1, Sumf1, Sun5, Syt1, Taar8b, Taar8c, Tab2, Tacc3, Tank, Tbc1d10a, Tbk1, Tbl1xr1, Tbx3, Tcea1, Tcf7l2, Tchp, Tdg, Ten1, Tent4a, Tent5c,
Terf2ip, Tet1, Tet2, Tfam, Tfr2, Tfrc, Tgfb1, Tgfbr2, Tgfbr3, Th, Thap1, Thbs1, Them4, Them5, Thoc2, Thra, Thrb, Ticam1, Timm13, Timp3, Tiparp, Tk1, Tk2, Tkt, Tle4,
Tll1, Tlr2, Tlr4, Tlr5, Tlr7, Tm4sf5, Tm6sf2, Tmc7, Tmcc2, Tmed6, Tmem107, Tmem132b, Tmem14c, Tmem150b, Tmem240, Tmem248, Tmem263, Tmem63c, Tmem67, Tmem68, Tmod3, Tmprss6, Tnf, Tnfaip3, Tnfaip8l1,
Tnfaip8l2, Tnfrsf11a, Tnfrsf12a, Tnfrsf13b, Tnfrsf1a, Tnfsf10, Tnip1, Tnn, Tnnt3, Top1mt, Top2a, Tox, Tpd52l2, Tph2, Tpi1, Tprg1, Traf6, Traj18, Trap1, Trappc1, Trappc9, Trex1, Trib1, Trim24, Trim27,
Trim37, Trim61, Trim72, Trmt1, Trp53, Trp53inp1, Trp53inp2, Trpc4ap, Trpm2, Trpv1, Tsc1, Tsc2, Tsc22d3, Tspan32, Ttc7, Ttn, Tub, Tulp4, Twist2, Twnk, Txndc15, Txnip, Txnrd2, Tymp, Tysnd1,
Uaca, Ubb, Ubc, Ube2f, Ube2g1, Ube2j2, Ube2l6, Ubqln4, Ubr2, Ubtf, Ucn3, Ucp2, Ufl1, Uggt1, Uggt2, Unc119, Unc93b1, Upk1a, Upp1, Uqcrfs1, Urah, Uros, Uts2, Vasn, Vdac3,
Vhl, Vnn1, Vps13b, Vps26c, Vps54, Vrk3, Vsir, Vti1b, Wars1, Wasf1, Wbp11, Wdfy2, Wdfy3, Wdhd1, Wdr11, Wdr49, Whrn, Wipi1, Wnt2, Wnt5a, Wt1, Wwox, Xbp1, Xcl1, Xirp2,
Xpa, Xpnpep1, Xrcc5, Xylt2, Ybx1, Ythdf3, Zbed6, Zbtb16, Zbtb20, Zbtb22, Zc3h8, Zc3hav1l, Zdhhc13, Zfc3h1, Zfp14, Zfp236, Zfp36, Zfp36l2, Zfp521, Zfp871, Zfpm1, Zfpm2, Zic3, Zmynd11, Zrsr2,
Zscan10

Gene list: MP_LIVER_BILIARY_SYSTEM_PHENOTYPE
the observable morphological and physiological characteristics of the mammalian liver, gall bladder, or bile ducts that are manifested through development and lifespan
Exact source: MP:0005370
